Organism: Homo sapiens
Source: Alliance of Genome Resources disease annotations
Evidence codes: IAGP association of genotype and phenotype; IEA electronic annotation

Associated genes (1):
- DHCR24 (24-dehydrocholesterol reductase): implicated via orthology, IEA based on Dhcr24 (Mmu) | implicated, IAGP

Disease: desmosterolosis
A lipid metabolism disorder characterized by multiple congenital anomalies, developmental delay, intellectual disability, and elevated levels of the cholesterol precursor desmosterol that has material basis in homozygous or compound heterozygous mutation in the DHCR24 gene on chromosome 1p32.
Identifier: DOID:0070654
Synonyms: DHCR24-related condition
Parent terms: is a autosomal recessive disease; is a syndromic intellectual disability; is a lipid metabolism disorder; is a Multiple Abnormalities
